Organism: Homo sapiens
Source: Harmonizome dataset KEGG Pathways
Set type: pathway
Association: protein-pathway associations from curated pathways
Measurement: association by literature curation

Genes (238):
ADCYAP1R1, ADORA1, ADORA2A, ADORA2B, ADORA3, ADRA1A, ADRA1B, ADRA2A, ADRA2B, ADRA2C, ADRB1, ADRB2, ADRB3, AGTR1, AGTR2, AVPR1A, AVPR1B, AVPR2, BDKRB1, BDKRB2, BRS3, C3AR1, C5AR1, CALCR, CALCRL,
CCKAR, CCKBR, CGA, CHRM1, CHRM2, CHRM3, CHRM4, CHRM5, CNR1, CNR2, CRHR1, CRHR2, CTSG, CYSLTR1, CYSLTR2, DRD1, DRD2, DRD3, DRD4, DRD5, EDNRA, EDNRB, F2, F2R, F2RL1,
F2RL2, F2RL3, FPR1, FSHB, FSHR, GABBR1, GABBR2, GABRA1, GABRA2, GABRA3, GABRA4, GABRA5, GABRA6, GABRB1, GABRB2, GABRB3, GABRD, GABRE, GABRG1, GABRG2, GABRG3, GABRP, GABRQ, GABRR1, GABRR2,
GALR1, GALR2, GALR3, GCGR, GH1, GH2, GHR, GHRHR, GHSR, GIPR, GLP1R, GLP2R, GLRA1, GLRA2, GLRA3, GLRB, GNRHR, GPR156, GPR35, GPR50, GPR63, GPR83, GRIA1, GRIA2, GRIA3,
GRIA4, GRID1, GRID2, GRIK1, GRIK2, GRIK3, GRIK4, GRIK5, GRIN1, GRIN2A, GRIN2B, GRIN2C, GRIN2D, GRIN3A, GRIN3B, GRM1, GRM2, GRM3, GRM4, GRM5, GRM6, GRM7, GRM8, GRPR, GZMA,
HCRTR1, HCRTR2, HRH1, HRH2, HRH3, HRH4, HTR1A, HTR1B, HTR1D, HTR1E, HTR1F, HTR2A, HTR2B, HTR2C, HTR4, HTR5A, HTR6, HTR7, KISS1R, LEP, LEPR, LHB, LHCGR, LTB4R, LTB4R2,
MAS1, MC1R, MC2R, MC3R, MC4R, MC5R, MCHR1, MCHR2, MLNR, MTNR1A, MTNR1B, NMBR, NMUR1, NMUR2, NPBWR1, NPBWR2, NPFFR1, NPFFR2, NPY1R, NPY2R, NPY5R, NR3C1, NTSR1, NTSR2, OPRD1,
OPRK1, OPRL1, OPRM1, OXTR, P2RX1, P2RX2, P2RX3, P2RX4, P2RX5, P2RX7, P2RY1, P2RY10, P2RY11, P2RY13, P2RY14, P2RY2, P2RY4, P2RY6, P2RY8, PARD3, PRL, PRLHR, PRLR, PRSS1, PRSS2,
PRSS3, PTAFR, PTGDR, PTGER1, PTGER2, PTGER3, PTGER4, PTGFR, PTGIR, PTH2R, RXFP1, RXFP2, SCTR, SSTR1, SSTR2, SSTR3, SSTR4, SSTR5, TAAR1, TAAR2, TAAR5, TAAR6, TAAR8, TAAR9, TACR1,
TACR2, TACR3, TBXA2R, THRA, THRB, TRHR, TRPV1, TSHB, TSHR, TSPO, UTS2R, VIPR1, VIPR2

Gene list: neuroactive ligand receptor interaction
